Organism: Homo sapiens
Source: DisGeNET, all sources
Class: Finding

Score 0.1 to 0.3 (56):
ADA, BMP2, BMPR1B, COL2A1, CTSK, DHCR7, DNMT3A, FBN1, GPC4, FGFR3, FLI1, FLNA, GHR, GJA1, GPC3, GNAS, GPX4, HBA1, HBA2, IL2RG, IL7R, LIG4, SMAD4, KMT2A, MYCN,
NOTCH2, NPR2, PDE4D, PRKAR1A, PTH1R, RAG1, RAG2, RMRP, SHOX, TNNT3, GDF5, OFD1, ADAMTS2, FIG4, SF3B4, SPECC1L, GRIP1, RAB3GAP2, ANKRD11, TBX22, MAGEL2, BPNT2, CHD7, IFT122, DCLRE1C,
TBL1XR1, PHF6, C12orf57, B3GLCT, ASXL1, RNU4ATAC

Disease: Short toe
UMLS: C1836195
